Set: heavy drinking
Species: Homo sapiens
Database: Enrichr library DisGeNET
Set type: genes associated with a disease
Resource: https://www.disgenet.org

Genes (38):
CHRNA4 ABCG2 MIR143 PER1 GRIK1 AKR1A1 GGTLC1 GHS ALDH1B1 ADRB2 HTR3A SLC6A4 DNAJC5 IL6 PDYN ADH1B DRD4 CRHR1 LINC02210-CRHR1 CD14 CHRNA6 MTHFR ALDH2 OPRM1 ADH1C
GSTM1 IL10 MIR203A PON1 GHRL HFE POMC APOE LOC102724197 TLR4 DDX53 HTR3B DRD2
